Gene list: STROKE
Species: Homo sapiens
Database: Enrichr library GWAS Catalog 2025
Set type: genes mapped to variants associated with a trait
Resource: https://www.ebi.ac.uk/gwas

Genes (51):
TSPAN5 RFTN2 TGFBI DYRK1A GALNT18 CTTNBP2NL PTPRG CLDN17 MARS2 CHD3 MICAL2 IL36RN HDAC9 FOXF2 ALDH1A2 AQP9 KLHL32 ADGRL4 IL38 UBASH3B IMPA2 WDFY4 RUNX1 NKX2-5 CFAP95
UVRAG SPINK2 KALRN BTBD7 GATA3 NIN NOS3 SRRM4 FAR2 TMEM108 DLGAP2 FAT2 NINJ2 UQCRFS1 WNK1 MSX2 LIPC IL1RN DAPP1 SFXN4 SEMA3A FOXQ1 COL4A1 SPARC HNF1A
PRKG1
